microRNA set: AACACUG
Species: Rattus norvegicus
Database: miEAA, miRBase Seed family mature

microRNAs (2):
rno-miR-141-3p rno-miR-200a-3p
